GOBP_POSITIVE_REGULATION_OF_CYTOPLASMIC_TRANSLATION
Homo sapiens, MSigDB 2026.2.Hs, GO biological process

positive regulation of cytoplasmic translation

Exact source: GO:2000767

Members (19):
CNBP, CSDE1, DHX36, DHX9, EEF2, HNRNPD, HNRNPU, IGF2BP1, LIN28A, NPM1, PABPC1, PAIP1, PIWIL2, PKM, PRRC2A, SYNCRIP, YBX1, YBX3, ZCCHC13
